Organism: Mus musculus
Source: miEAA, GO Annotations indirect mature

microRNAs (1):
mmu-miR-340-5p

microRNA set: negative regulation of deadenylation-dependent decapping of nuclear-transcribed mRNA (GO:0106289)
